Organism: Homo sapiens
Source: Probes & Drugs

Targets (16):
- GABRA1 (gamma-aminobutyric acid type A receptor subunit alpha1): biochemical pActivity 7.66
- GABRA2 (gamma-aminobutyric acid type A receptor subunit alpha2): biochemical pActivity 7.66
- GABRA3 (gamma-aminobutyric acid type A receptor subunit alpha3): biochemical pActivity 7.66
- GABRA4 (gamma-aminobutyric acid type A receptor subunit alpha4): biochemical pActivity 7.66
- GABRA5 (gamma-aminobutyric acid type A receptor subunit alpha5): biochemical pActivity 7.66
- GABRA6 (gamma-aminobutyric acid type A receptor subunit alpha6): biochemical pActivity 7.66
- GABRB1 (gamma-aminobutyric acid type A receptor subunit beta1): biochemical pActivity 7.66
- GABRB2 (gamma-aminobutyric acid type A receptor subunit beta2): biochemical pActivity 7.66
- GABRB3 (gamma-aminobutyric acid type A receptor subunit beta3): biochemical pActivity 7.66
- GABRD (gamma-aminobutyric acid type A receptor subunit delta): biochemical pActivity 7.66
- GABRE (gamma-aminobutyric acid type A receptor subunit epsilon): biochemical pActivity 7.66
- GABRG1 (gamma-aminobutyric acid type A receptor subunit gamma1): biochemical pActivity 7.66
- GABRG2 (gamma-aminobutyric acid type A receptor subunit gamma2): biochemical pActivity 7.66
- GABRG3 (gamma-aminobutyric acid type A receptor subunit gamma3): biochemical pActivity 7.66
- GABRP (gamma-aminobutyric acid type A receptor subunit pi): biochemical pActivity 7.66
- GABRQ (gamma-aminobutyric acid type A receptor subunit theta): biochemical pActivity 7.66

Compound: PD180674
